TIGD1 (tigger transposable element derived 1)
Homo sapiens, ChEA3 tissue library, skin

Content: genes co-expressed with the factor in samples of this tissue

Co-expressed genes (300):
B4GALNT2, ERVW-1, CCDC125, UNC80, SMG1P1, SMG1P3, SMG1, ZBTB37, CYB5R4, ZNF670-ZNF695, GADL1, RP11-124L9.2, MYORG, NKTR, NOTCH2NLA, TEX9, APOL4, NAIP, AL023806.1, BIRC6, KMT2C, IGFL4, GOLGA2P5, HERC1, MON2,
HLA-DQA1, CFLAR, FGF13, KCNB1, STK33, ELMO1, VPS13C, STARD9, HELB, MPV17L, REL, SMAD2, ZNF471, WTIP, ATM, ATXN3, AKAP13, ACOT11, SFMBT2, TTC34, BLTP1, ACSF3, ZNF519, THADA, UTRN,
SHISA9, CLN5, TTC7B, ASH1L, KMT2A, KIAA1328, BRWD1, NPIPB4, SZT2, KLRD1, USP34, PARP8, WASH5P, CMSS1, RP11-848G14.5, ZNF562, ABCA9, KYNU, SPG11, AC024560.3, NOPCHAP1, ALPK1, C12orf76, CTD-2554C21.2, MDM4,
KATNAL2, CECR7, NFX1, ZNF445, AC008072.1, NBPF19, ZNF207, C4BPB, CCDC144BP, MYCBP2, VPS13D, SCART1, TCAF2, ANKRD36, NR2C2, MTRFR, CAPS2, AP000769.1, SMG1P5, ITPR2, HECTD4, BTAF1, FAM241A, SNX18P3, PCNX1,
ABCC9, FRYL, MACF1, POLR1HASP, ZC3H11D, BAZ2B, RALGAPA1, LRBA, SLC2A5, RP11-484L7.2, CIITA, PDSS1P1, RP11-1023L17.1, PARP15, POLR2J3, RP11-453N18.1, DDX17, PFN1P2, SYNE2, DNHD1, RBM33, FNTA, ZNF621, ZZEF1, ZEB2,
ARID1B, ZNF506, SSH2, SCAF11, INO80C, DDHD1, ZNF736, ABCA6, AGO3, SYNE1, ZNF280D, CHD2, CLEC2D, CHD6, OGT, SFT2D2, RNF213, TAS2R30, ANKRD20A19P, RBM5, ACSM2A, MEGF11, ARHGEF9, CEP350, IL16,
UBR5, POLR2J2, PCDHA4, CARINH, DMTF1, SERPINA10, CCSER1, NEGR1, CYP3A5, TESPA1, SPDYE16, TSHZ2, VPS13A, AVL9, TET2, SECISBP2, CEP192, ALG11, BCAS3, CCDC30, AOPEP, ZNF75BP, BOD1L1, MYSM1, ENOSF1,
DENND4C, CTD-2311M21.2, LDLRAD4, CLASP2, RBM39, LRRC37A4P, AP000347.2, ANKRD44, FNBP4, KDM4C, HNRNPA1P54, VPS13B, UBR4, SYNE3, NF1, FAM228B, ZNF638, ZNF26, RP11-9J18.1, NFAT5, ATP10B, RPAP2, ZNF460, N4BP2L2, OPHN1,
ACADSB, SMCHD1, ZBED6, PLCG2, ZNF37BP, TUT4, RGPD5, NCKAP1L, FOXD4L5, HERC2P9, STAG3, UBN2, ANKHD1, RP11-17E4.1, LRRC37A2, BRAF, DOCK8, FBXO15, NPIPB5, SUCLG2P4, ADAM32, SETX, ASPA, LNPEP, MKLN1,
SYNRG, MED13L, ST8SIA4, WDR7, RP11-536C10.3, HELZ, TAOK1, RICTOR, PEAK1, AKR1B15, RDH16, AKAP9, INTU, NLRC5, MARCHF1, ATR, ZNF37A, ZNF493, ANKRD12, PIK3C3, LHFPL5, PRKCH, ITK, MYO9A, PHYKPL,
CPLANE1, ZNF587, TPH2, TMEM161B, MBD5, STAG3L5P, MAPKAPK5, GPATCH2L, NCOR1, CD163, PLEKHM1P1, ALG10B, CHST12, IKZF3, L2HGDH, SCAND2P, CCNL2P1, NFATC2, GALR1, ZNF780B, USP24, DOCK4, WDFY3, COA1, TOGARAM2,
MGA, TRRAP, SHROOM4, ZNF780A, WDPCP, RYR2, RSRP1, ZNF442, PPP1R12B, ZNF814, INTS6, RIC1, JAML, UGGT2, RABGAP1L, TBC1D8, RP11-252A24.2, TAS2R3, TNRC6B, ASB3, DYNAP, PLD1, KANSL1L, DMXL1, FAM47E
